Organism: Homo sapiens
Source: Harmonizome dataset DISEASES Text-mining Gene-Disease Association Evidence Scores
Set type: disease
Association: gene-disease associations from automated text-mining of biomedical literature
Measurement: association by text-mining

Genes (102):
- SHBG (sex hormone binding globulin)
- AARS1 (alanyl-tRNA synthetase 1)
- OVOL1 (ovo like transcriptional repressor 1)
- PSTPIP1 (proline-serine-threonine phosphatase interacting protein 1)
- DEFB4A (defensin beta 4A)
- NCSTN (nicastrin)
- SULT2A1 (sulfotransferase family 2A member 1)
- SESN3 (sestrin 3)
- PSENEN (presenilin enhancer, gamma-secretase subunit)
- SMNDC1 (survival motor neuron domain containing 1)
- RCE1 (Ras converting CAAX endopeptidase 1)
- DGAT1 (diacylglycerol O-acyltransferase 1)
- TLR2 (toll like receptor 2)
- IGF1 (insulin like growth factor 1)
- ASIP (agouti signaling protein)
- NPS (neuropeptide S)
- FOXO1 (forkhead box O1)
- CASS4 (Cas scaffold protein family member 4)
- AR (androgen receptor)
- RNASE7 (ribonuclease A family member 7)
- APH1A (aph-1A gamma-secretase subunit)
- HACL2 (2-hydroxyacyl-CoA lyase 2)
- KRT75 (keratin 75)
- IL1A (interleukin 1 alpha)
- SOD2 (superoxide dismutase 2)
- TRIP10 (thyroid hormone receptor interactor 10)
- PLIN1 (perilipin 1)
- FGFR2 (fibroblast growth factor receptor 2)
- CD4 (CD4 molecule)
- HSD17B3 (hydroxysteroid 17-beta dehydrogenase 3)
- IL17RC (interleukin 17 receptor C)
- MMP1 (matrix metallopeptidase 1)
- CCNE1 (cyclin E1)
- FLNA (filamin A)
- POLB (DNA polymerase beta)
- NLRC4 (NLR family CARD domain containing 4)
- PPARA (peroxisome proliferator activated receptor alpha)
- MEFV (MEFV innate immunity regulator, pyrin)
- INS (insulin)
- ZMYND10 (zinc finger MYND-type containing 10)
- GGN (gametogenetin)
- FLAD1 (flavin adenine dinucleotide synthetase 1)
- RD3 (RD3 regulator of GUCY2D)
- CXCL8 (C-X-C motif chemokine ligand 8)
- MMP13 (matrix metallopeptidase 13)
- CAT (catalase)
- KLK5 (kallikrein related peptidase 5)
- SULT1E1 (sulfotransferase family 1E member 1)
- AIM2 (absent in melanoma 2)
- RORC (RAR related orphan receptor C)
- CLEC2A (C-type lectin domain family 2 member A)
- NLRP3 (NLR family pyrin domain containing 3)
- TIMP2 (TIMP metallopeptidase inhibitor 2)
- TAC1 (tachykinin precursor 1)
- KRT15 (keratin 15)
- SERPINA2 (serpin family A member 2 (gene/pseudogene))
- TARS1 (threonyl-tRNA synthetase 1)
- FES (FES proto-oncogene, tyrosine kinase)
- PDSS1 (decaprenyl diphosphate synthase subunit 1)
- PSEN1 (presenilin 1)
- GNB1 (G protein subunit beta 1)
- TNF (tumor necrosis factor)
- DEFB1 (defensin beta 1)
- SPINK5 (serine peptidase inhibitor Kazal type 5)
- MVK (mevalonate kinase)
- PPP4C (protein phosphatase 4 catalytic subunit)
- TLR6 (toll like receptor 6)
- MMP9 (matrix metallopeptidase 9)
- CD2 (CD2 molecule)
- S100A7 (S100 calcium binding protein A7)
- XPO1 (exportin 1)
- IL1B (interleukin 1 beta)
- MMP2 (matrix metallopeptidase 2)
- POMC (proopiomelanocortin)
- APOA1 (apolipoprotein A1)
- MRAP (melanocortin 2 receptor accessory protein)
- CD7 (CD7 molecule)
- IL4R (interleukin 4 receptor)
- ADSL (adenylosuccinate lyase)
- WAPL (WAPL cohesin release factor)
- RALA (RAS like proto-oncogene A)
- SOS1 (SOS Ras/Rac guanine nucleotide exchange factor 1)
- PRL (prolactin)
- GPX5 (glutathione peroxidase 5)
- SERPINA6 (serpin family A member 6)
- SPG7 (SPG7 matrix AAA peptidase subunit, paraplegin)
- GPX4 (glutathione peroxidase 4)
- HSD17B1P1 (hydroxysteroid 17-beta dehydrogenase 1 pseudogene 1)
- LTF (lactotransferrin)
- TLR1 (toll like receptor 1)
- SREBF1 (sterol regulatory element binding transcription factor 1)
- GPX1 (glutathione peroxidase 1)
- CD209 (CD209 molecule)
- PTPRC (protein tyrosine phosphatase receptor type C)
- NES (nestin)
- IFNA2 (interferon alpha 2)
- CD44 (CD44 molecule (IN blood group))
- ACE (angiotensin I converting enzyme)
- FOXP3 (forkhead box P3)
- NAGPA (N-acetylglucosamine-1-phosphodiester alpha-N-acetylglucosaminidase)
- NDUFS7 (NADH:ubiquinone oxidoreductase core subunit S7)
- ANPEP (alanyl aminopeptidase, membrane)

Gene list: sebaceous gland disease
A skin disease that is located_in the sebaceous gland. (Human Disease Ontology, DOID_9098)
